GO term: positive regulation of protein ubiquitination
Species: Candida albicans SC5314
Database: Gene Ontology annotations
Description: Any process that activates or increases the frequency, rate or extent of the addition of ubiquitin groups to a protein.
Identifier: GO:0031398
Synonyms: up regulation of protein ubiquitination; up-regulation of protein ubiquitination; upregulation of protein ubiquitination
Parent terms: is a regulation of protein ubiquitination; is a positive regulation of protein modification by small protein conjugation or removal
Regulates: positively regulates protein ubiquitination
Child terms with annotated genes: positive regulation of ubiquitin-protein transferase activity (3)
Aspect: biological process
Evidence codes: IBA biological aspect of ancestor

Genes annotated directly (1):
- CAALFM_C304260WA (uncharacterized protein): involved in, IBA

Further genes annotated to more specific terms (3):
CAALFM_C304870WA, CDC20, CDH1
